GO term: long-term memory
Species: Xenopus tropicalis
Database: Gene Ontology annotations
Description: The memory process that deals with the storage, retrieval and modification of information a long time (typically weeks, months or years) after receiving that information. This type of memory is typically dependent on gene transcription regulated by second messenger activation.
Identifier: GO:0007616
Parent terms: is a memory
Aspect: biological process
Evidence codes: IBA biological aspect of ancestor; ISS sequence or structural similarity

Genes annotated directly (3):
- rgs14 (regulator of G-protein signaling 14): involved in, IBA
- cpeb3 (cytoplasmic polyadenylation element binding protein 3): acts upstream of or within, ISS
- egr1 (early growth response 1): involved in, IBA
